horizontal nystagmus
Homo sapiens, Harmonizome dataset HPO Gene-Disease Associations

Nystagmus consisting of horizontal to-and-fro eye movements. (Human Phenotype Ontology, HP_0000666)

Link: http://compbio.charite.de/hpoweb/showterm?id=HP:0000666
Set type: phenotype
Association: gene-phenotype associations by mapping disease genes to disease phenotypes
Measurement: association by data aggregation

Genes (20):
- ALG13 (ALG13 UDP-N-acetylglucosaminyltransferase subunit)
- BEAN1 (brain expressed associated with NEDD4 1)
- CNGB3 (cyclic nucleotide gated channel subunit beta 3)
- DNM1L (dynamin 1L)
- FRMD7 (FERM domain containing 7)
- GBA1 (glucosylceramidase beta 1)
- GPR143 (G protein-coupled receptor 143)
- GRM1 (glutamate metabotropic receptor 1)
- HARS1 (histidyl-tRNA synthetase 1)
- ITPR1 (inositol 1,4,5-trisphosphate receptor type 1)
- KCND3 (potassium voltage-gated channel subfamily D member 3)
- KCNV2 (potassium voltage-gated channel modifier subfamily V member 2)
- KIF1C (kinesin family member 1C)
- LARGE1 (LARGE xylosyl- and glucuronyltransferase 1)
- LRP5 (LDL receptor related protein 5)
- MARS2 (methionyl-tRNA synthetase 2, mitochondrial)
- OPA1 (OPA1 mitochondrial dynamin like GTPase)
- POLR3B (RNA polymerase III subunit B)
- SNIP1 (Smad nuclear interacting protein 1)
- TMEM126A (transmembrane protein 126A)
